# Paroxysmal cold hemoglobinuria

Organism: Homo sapiens
Source: Enrichr library Rare Diseases AutoRIF Gene Lists
Set type: genes associated with a disease
Resource: https://amp.pharm.mssm.edu/geneshot/

Genes (112):
- ABO (ABO, alpha 1-3-N-acetylgalactosaminyltransferase and alpha 1-3-galactosyltransferase)
- APC (APC regulator of Wnt signaling pathway)
- ASXL1 (ASXL transcriptional regulator 1)
- BAD (BCL2 associated agonist of cell death)
- BAX (BCL2 associated X, apoptosis regulator)
- BCR (BCR activator of RhoGEF and GTPase)
- BMF (Bcl2 modifying factor)
- BOLL (boule RNA binding protein)
- C2 (complement C2)
- C3 (complement C3)
- C4B (complement C4B (Chido/Rodgers blood group))
- C5 (complement C5)
- C6 (complement C6)
- C7 (complement C7)
- C9 (complement C9)
- CA2 (carbonic anhydrase 2)
- CAD (carbamoyl-phosphate synthetase 2, aspartate transcarbamylase, and dihydroorotase)
- CAPRIN1 (cell cycle associated protein 1)
- CASP3 (caspase 3)
- CD14 (CD14 molecule)
- CD163 (CD163 molecule)
- CD177 (CD177 molecule)
- CD19 (CD19 molecule)
- CD2 (CD2 molecule)
- CD24 (CD24 molecule)
- CD28 (CD28 molecule)
- CD33 (CD33 molecule)
- CD34 (CD34 molecule)
- CD38 (CD38 molecule)
- CD4 (CD4 molecule)
- CD46 (CD46 molecule)
- CD48 (CD48 molecule)
- CD5 (CD5 molecule)
- CD52 (CD52 molecule)
- CD55 (CD55 molecule (Cromer blood group))
- CD58 (CD58 molecule)
- CD59 (CD59 molecule (CD59 blood group))
- CDA (cytidine deaminase)
- CEACAM1 (CEA cell adhesion molecule 1)
- CEACAM8 (CEA cell adhesion molecule 8)
- CR1 (complement C3b/C4b receptor 1 (Knops blood group))
- CR2 (complement C3d receptor 2)
- CSF3R (colony stimulating factor 3 receptor)
- CXCL12 (C-X-C motif chemokine ligand 12)
- CXCR4 (C-X-C motif chemokine receptor 4)
- EGF (epidermal growth factor)
- EPO (erythropoietin)
- FAS (Fas cell surface death receptor)
- FCGR3B (Fc gamma receptor IIIb)
- FH (fumarate hydratase)
- FLT3 (fms related receptor tyrosine kinase 3)
- G6PD (glucose-6-phosphate dehydrogenase)
- GALE (UDP-galactose-4-epimerase)
- GATA2 (GATA binding protein 2)
- GPI (glucose-6-phosphate isomerase)
- HBA1 (hemoglobin subunit alpha 1)
- HLA-A (major histocompatibility complex, class I, A)
- HLA-B (major histocompatibility complex, class I, B)
- HLA-DQB1 (major histocompatibility complex, class II, DQ beta 1)
- HLA-DRB1 (major histocompatibility complex, class II, DR beta 1)
- HMGA2 (high mobility group AT-hook 2)
- HMOX1 (heme oxygenase 1)
- HP (haptoglobin)
- HPN (hepsin)
- HPRT1 (hypoxanthine phosphoribosyltransferase 1)
- ICAM1 (intercellular adhesion molecule 1)
- IL10 (interleukin 10)
- JAK2 (Janus kinase 2)
- KIT (KIT proto-oncogene, receptor tyrosine kinase)
- KLRK1 (killer cell lectin like receptor K1)
- KY (kyphoscoliosis peptidase)
- LAT (linker for activation of T cells)
- LYN (LYN proto-oncogene, Src family tyrosine kinase)
- MAG (myelin associated glycoprotein)
- MAL (mal, T cell differentiation protein (MAL blood group))
- MARCO (macrophage receptor with collagenous structure)
- MPL (MPL proto-oncogene, thrombopoietin receptor)
- MTHFR (methylenetetrahydrofolate reductase)
- NMS (neuromedin S)
- PIGA (phosphatidylinositol glycan anchor biosynthesis class A)
- PIGB (phosphatidylinositol glycan anchor biosynthesis class B)
- PIGF (phosphatidylinositol glycan anchor biosynthesis class F)
- PIGH (phosphatidylinositol glycan anchor biosynthesis class H)
- PIGM (phosphatidylinositol glycan anchor biosynthesis class M)
- PIGT (phosphatidylinositol glycan anchor biosynthesis class T)
- PIP (prolactin induced protein)
- PLAUR (plasminogen activator, urokinase receptor)
- POMC (proopiomelanocortin)
- POR (cytochrome p450 oxidoreductase)
- PTS (6-pyruvoyltetrahydropterin synthase)
- RARS1 (arginyl-tRNA synthetase 1)
- RPS19 (ribosomal protein S19)
- RUNX1 (RUNX family transcription factor 1)
- SCD (stearoyl-CoA desaturase)
- SCT (secretin)
- SERPING1 (serpin family G member 1)
- SKI (SKI proto-oncogene)
- SP1 (Sp1 transcription factor)
- SRI (sorcin)
- TERT (telomerase reverse transcriptase)
- TES (testin LIM domain protein)
- TET2 (tet methylcytosine dioxygenase 2)
- TF (transferrin)
- TG (thyroglobulin)
- TGFB1 (transforming growth factor beta 1)
- TINF2 (TERF1 interacting nuclear factor 2)
- TNF (tumor necrosis factor)
- TPO (thyroid peroxidase)
- TTPA (alpha tocopherol transfer protein)
- ULBP1 (UL16 binding protein 1)
- VWF (von Willebrand factor)
- WT1 (WT1 transcription factor)
